# Chromosome 16 uniparental disomy

Organism: Homo sapiens
Source: Enrichr library Rare Diseases GeneRIF ARCHS4 Predictions
Set type: genes associated with a disease
Resource: https://www.ncbi.nlm.nih.gov/gene/about-generif

Genes (200):
DNAAF1, ZNF583, RP11-46I8.1, MTA1, INTS3, C2CD3, ATP13A5, TIMELESS, COX17P1, NPLOC4, DNAH3, AC113404.1, CDH24, RP1-272E8.1, RP11-349N19.2, FBXL19, ZNF735, PLXNA3, SMARCA4, ANKRD52, PLXNB2, RP11-1212A22.1, SCAMP4, ANKLE2, SF3A2,
CTB-50L17.10, C15orf62, CLXN, CDK10, AC005154.7, TRUB2, DOT1L, TSHZ3, KHSRP, PEBP1P2, TBC1D8B, IQGAP3, URB1, KIFC1, TUBB4B, OR7E33P, PTBP1, ZC3H7B, RPS4XP23, LRRC45, ZBTB12, SH2B1, PKD1P1, CCNF, MAPK15,
GTF3C1, TBC1D10B, FOXM1, GAS2L2, TRRAP, DDX11, PRC1, ODF2, MCM3AP, CDHR3, PRPF8, ATN1, UBA1, INCENP, FOXJ1, SAMD4B, ARHGAP39, ARHGEF12, OPHN1, CDT1, AP1M1, CFAP45, KIF7, LMNB2, CROCC,
RPS27P29, HNRNPUL1, CHTF18, SNTN, LRWD1, CHST12, CCDC17, PEX26, PRRC2A, ZNF445, SMAD2, TONSL, RP11-624D20.1, RSPH4A, TRIM41, TAOK2, KRT18P35, CYB5D2, UPF1, LRRC46, C21orf58, TRIM28, ODAD1, RP11-397G5.2, PPP5C,
TNPO1, EP400, PRRC2B, NUP188, RAI1, CFAP43, TSPAN10, INPPL1, INTS11, TICRR, ESPL1, PKD1P6, DNAAF8, ATXN2L, RPS3AP24, POLD1, ILF3, ZNF70, FAM216B, ACBD4, TBC1D30, ARHGEF28, CSNK1E, SEC16A, SCAF1,
TNRC18, RANGAP1, WDR90, INTS1, DNAH9, NEK5, RPS4XP7, LINC02881, LRRC14, EPN1, RPS6KA5, CCDC78, CEACAMP10, LRRC71, PTK7, SUGP2, ABCB5, KIF24, DNAI2, SRCAP, RP11-21G15.1, CEP250, ZNF506, CIRBP, KCNA1,
TNRC6A, ACIN1, SLC35E3, ZBTB7B, ALDH3B1, KMT2B, CIMIP1, RSPH1, CFAP157, GATD1, GADL1, CFAP65, RP11-958N24.1, NSD2, CAD, FUS, POLE, PRR12, ATF6B, MYEF2, SRRM2, SYMPK, FAM219A, GHSR, MPHOSPH8,
MED26, WDR38, PIF1, PRR29, TRIM13, HCFC1, TEDC1, SLC13A4, PELP1, RNF40, SF3B3, IFT172, GJC1, WDR62, MKI67, C15orf40, HAP1, MIGA2, RP11-331G2.6, NPIPA1, TPT1P7, GCN1, DCDC2B, STRN4, CCDC57
